methazolamide
Homo sapiens, DSigDB

Evidence: PubChem bioassay activity

Targets (5):
- DRD3 (dopamine receptor D3)
- EHMT2 (euchromatic histone lysine methyltransferase 2): Potency 8.9125 uM; Potency 12.5893 uM
- CRHBP (corticotropin releasing hormone binding protein)
- CRHR2 (corticotropin releasing hormone receptor 2)
- ABCB1 (ATP binding cassette subfamily B member 1)
